Organism: Homo sapiens
Source: Enrichr library DepMap WG CRISPR Screens Broad CellLines 2019
Set type: genes whose CRISPR knockout reduces the fitness of a cancer cell line
Resource: https://depmap.org/

Genes (365):
GTF2I, TYW1B, UCN, SET, RMND5A, SREK1, OR4N2, HSPA1A, RABGEF1, VKORC1L1, SLC4A7, SLC20A1, ACD, SLC22A17, UGCG, SLC2A1, CXCL1, CARS2, HNRNPA2B1, KBTBD2, WBP1L, DDX19B, UTP6, ZNF33B, ACLY,
CLPX, TIPRL, COX10, FBXW11, CRAMP1, TM2D1, RNF103, PPP2R2A, SDHAF1, MRPS2, ZNF658, TMBIM4, SERF2, XYLT2, TFAP4, NPIPB5, NDUFAF7, VPS54, SLC3A2, ATP5F1A, EPC1, FOXA2, AAAS, RBM34, COX6B1,
CD46, KNTC1, MOK, COX4I2, UBA6, TREML2, MICOS13, ZBTB7A, LGALS9B, NDUFB3, HNF1A, GART, TSC1, RFK, C3orf38, STXBP3, TUSC2, H2BC15, GSTA1, NDUFB2, EIPR1, SPDYE1, MTRFR, CDK4, XTBD1,
MUS81, MDM2, IPO5, ACTR3, ANKRD11, SLCO4A1, AP1G2, RHBDF1, PAK1, RAB10, LYRM2, B4GALT3, SLC5A3, KCNK4, SBK1, DROSHA, CAD, PHF10, OR8A1, COCH, WDR54, BRD2, CNPY2, UAP1, YPEL1,
DDX39B, IGSF3, H2AC14, QRICH1, RNF123, TAF6L, DSCC1, KRTDAP, UBR1, BLTP2, LDLR, H2BC18, PTTG1, RBM5, NFATC2IP, EPC2, MRPL30, PAICS, CILP2, GGN, C19orf67, CEP97, TIGD1, COMT, GGCX,
DDN, B3GNT5, TPTE2, TEFM, TTC7A, DNAJA1, PARN, NEMF, TRIM48, UQCR10, PIAS1, ZNF133, NPC1L1, LGALS7B, LIN52, CDK12, HNF1B, HSPA8, B3GNT3, STK39, UGT2B11, ATP5PB, LCE1E, CCDC78, PSG8,
NDUFV1, HCFC1R1, COG6, MRPL46, NPIPA5, HOXA13, MRPL23, WASHC2C, RELB, PFAS, HSD3B7, TPM4, HERC2, TSC2, PIK3CA, FCHO2, UMPS, ZC3H3, CTNNB1, CEP68, TMEM127, MED31, ACHE, NDUFS1, ZNF511,
PRAMEF5, PDE12, DTX2, POM121C, ACOT12, SHOC2, CDRT15P3, MEMO1, BRMS1, PRODH2, NDUFV2, OR5L2, RAB26, PIGH, YTHDF2, SYNCRIP, IRS1, KRTAP5-3, RPS10, ABCB10, NRAS, PYURF, VPS52, GPHRA, OR4A47,
BAZ1B, TCF7L2, CLCC1, AGAP2, TYMS, FPGS, GON4L, OTX1, KLF7, H1-3, OR4N4, FMO1, NAMPT, WASHC3, NDUFC1, KMT2B, DNMT1, ESPN, NDUFB7, INO80B, CTBP2, ZNF506, RNF145, FH, OSBP,
PPM1D, H2BC10, TMCO6, TMEM208, ARPC2, UBE2Z, SH3RF2, MAPK6, MCRS1, POLE3, ARSB, UBE2C, CPE, COA5, PCMTD2, ZNF169, NBPF15, FOXL2, DAZAP1, AMD1, CCDC74B, MYLK2, CCIN, ADNP, TSLIG3C,
EAF1, NDUFA10, MAD2L1BP, MED27, OVCA2, USE1, WDR88, POLE4, CWF19L1, NDUFB9, C2orf68, TMEM165, POLR1G, KLF5, ZFR, MRPL44, TMEM240, DNM1, CR1L, CYP4F11, PA2G4, CHLSN, MRPL58, OR8I2, RFC1,
PSPC1, MYB, TSC22D2, UQCC2, TOX4, NDUFAF1, ZNF816, SAMD4B, CA7, TVP23C, ARID2, ATP5PO, COX4I1, S100A11, CDC50A, NIPBL, FDX1, LIN7C, LIAS, ATP6V0E1, FECH, CCP110, TRIP13, MGAT1, FAM120A2P,
MARCHF9, NDUFS8, H2AC18, DNAJB6, SLC4A5, BCL9L, KRT18, OR7G2, NDUFS3, RBX1, GOLGA6L10, OR4M2, KIF18B, SSH2, GOLGA8N, RAC3, RBM4, TFPT, MRPS28, CAMLG, PRR22, ATP6V0D1, TRMT10C, LTBP3, KRTAP9-4,
DAXX, NEK2, SAP130, KMT5A, TIMMDC1, UXS1, GATC, TMEM82, WDR48, SGPP1, CDCA3, RAD1, PTMA, MRPS30, PAGR1, MRPL1, CHTF18, MRPL51, NDUFB5, STX4, COMMD8, KRTAP19-3, SSB, ATP5MG, PHKG1,
GOLGA6L6, RAB7A, TIPARP, NDUFC2, MRPL22, TLCD1, USP17L5, CAB39, ANKS6, CAPN15, PTDSS1, ARHGAP9, CS, MSRB1, NDUFAF4

Gene set: SNU-719
